Organism: Sus scrofa
Source: miEAA, miRBase Seed family mature

microRNAs (2):
ssc-miR-4339 ssc-miR-7135-5p

microRNA set: CUCUGAG
